Set: H3K4me1_brown adipose tissue_mm9_1
Species: Mus musculus (genes given as human orthologs)
Database: Harmonizome dataset ENCODE Histone Modification Site Profiles
Set type: histone modification site profile
Association: gene-histone modification site profile associations by modification of histone near gene in cell line
Measurement: histone DNA-binding by ChIP-seq

Genes (2165):
A4GALT AAAS AACS AAGAB AAK1 AAMDC AAMP AAR2 AARS1 AARS2 AARSD1 AASDH ABAT ABCA1 ABCA2 ABCA3 ABCA4 ABCA7 ABCA8 ABCB1 ABCB10 ABCB4 ABCB6 ABCB8 ABCB9
ABCC1 ABCC10 ABCC4 ABCC5 ABCC9 ABCD1 ABCD4 ABCF1 ABCF2 ABCF3 ABCG1 ABCG4 ABHD1 ABHD10 ABHD11 ABHD12 ABHD13 ABHD14A ABHD14B ABHD15 ABHD16A ABHD16B ABHD17A ABHD17C ABHD2
ABHD4 ABHD5 ABHD6 ABHD8 ABI3 ABI3BP ABL1 ABL2 ABLIM1 ABLIM2 ABLIM3 ABRACL ABT1 ABTB1 ABTB2 ABTB3 ACAA1 ACACA ACACB ACAD10 ACAD11 ACAD8 ACAD9 ACADL ACADM
ACADS ACADSB ACADVL ACAP2 ACAP3 ACAT1 ACAT2 ACBD3 ACBD4 ACBD5 ACBD6 ACBD7 ACCS ACD ACE ACER2 ACER3 ACHE ACIN1 ACKR2 ACKR3 ACLY ACMSD ACO1 ACO2
ACOT11 ACOT12 ACOT13 ACOT2 ACOT4 ACOT6 ACOT7 ACOT8 ACOT9 ACOX1 ACOX2 ACOX3 ACP1 ACP2 ACP5 ACP6 ACSF2 ACSF3 ACSL3 ACSL5 ACSL6 ACSS1 ACSS2 ACTA1 ACTA2
ACTC1 ACTL10 ACTMAP ACTN1 ACTN2 ACTN3 ACTN4 ACTR10 ACTR1A ACTR1B ACTR2 ACTR3 ACTR3B ACTR5 ACTR6 ACTR8 ACTRT3 ACVR1 ACVR1B ACVR1C ACVR2B ACVRL1 ACY1 ACY3 ACYP2
ADA ADAM11 ADAM12 ADAM17 ADAM19 ADAM22 ADAM3A ADAM9 ADAMTS10 ADAMTS12 ADAMTS15 ADAMTS17 ADAMTS19 ADAMTS2 ADAMTS20 ADAMTS4 ADAMTS5 ADAMTS7 ADAMTS8 ADAMTSL1 ADAMTSL2 ADAMTSL4 ADAMTSL5 ADAP1 ADAP2
ADAR ADARB1 ADAT2 ADAT3 ADCK1 ADCK2 ADCK5 ADCY10 ADCY3 ADCY4 ADCY5 ADCY7 ADCY9 ADD1 ADD2 ADGB ADGRA2 ADGRA3 ADGRB2 ADGRE5 ADGRF1 ADGRF3 ADGRG1 ADGRG3 ADGRG5
ADGRL2 ADGRL3 ADGRL4 ADGRV1 ADH5 ADHFE1 ADI1 ADIG ADIPOQ ADIPOR1 ADIPOR2 ADISSP ADM ADM2 ADNP ADNP2 ADO ADORA1 ADORA2A ADORA2B ADORA3 ADPGK ADPRH ADPRM ADPRS
ADRA2A ADRA2B ADRB1 ADRB3 ADRM1 ADSL ADSS1 ADSS2 ADTRP AEBP1 AEBP2 AEN AFAP1L1 AFAP1L2 AFF3 AFF4 AFG3L1P AFG3L2 AFMID AGA AGAP1 AGAP2 AGAP3 AGBL2 AGBL5
AGFG1 AGFG2 AGGF1 AGK AGL AGMO AGO1 AGO2 AGO4 AGPAT1 AGPAT3 AGPS AGRN AGTPBP1 AGTR1 AGTRAP AHCTF1 AHCY AHCYL1 AHCYL2 AHDC1 AHNAK AHSA1 AHSA2P AIF1L
AIFM1 AIFM2 AIFM3 AIG1 AIMP1 AIMP2 AIP AIRE AIRIM AIRN AJM1 AJUBA AK1 AK2 AK3 AK7 AK8 AKAIN1 AKAP1 AKAP10 AKAP11 AKAP12 AKAP13 AKAP19 AKAP3
AKAP5 AKAP7 AKAP8 AKAP8L AKIP1 AKIRIN1 AKIRIN2 AKNA AKR1B1 AKR1B10 AKR7A2 AKT1 AKT1S1 AKT2 AKTIP ALAD ALAS1 ALCAM ALDH1A1 ALDH1A2 ALDH1A3 ALDH1B1 ALDH1L1 ALDH2 ALDH3A1
ALDH3B1 ALDH3B2 ALDH4A1 ALDH5A1 ALDH6A1 ALDH7A1 ALDH9A1 ALDOA ALDOC ALG1 ALG10B ALG12 ALG14 ALG2 ALG3 ALG5 ALG6 ALG8 ALG9 ALK ALKBH1 ALKBH3 ALKBH4 ALKBH5 ALKBH6
ALKBH8 ALOX12 ALOX15 ALOX5 ALOXE3 ALPK3 ALPL ALS2CL ALX1 ALX3 ALX4 ALYREF AMACR AMBRA1 AMDHD1 AMDHD2 AMER1 AMER2 AMER3 AMFR AMH AMIGO1 AMIGO3 AMMECR1L AMN1
AMOTL1 AMPD2 AMPD3 AMPH ANAPC1 ANAPC11 ANAPC13 ANAPC15 ANAPC16 ANAPC2 ANAPC4 ANAPC7 ANGEL2 ANGPT1 ANGPT2 ANGPT4 ANGPTL1 ANGPTL2 ANGPTL6 ANGPTL8 ANK1 ANKEF1 ANKHD1 ANKIB1 ANKK1
ANKLE1 ANKLE2 ANKMY1 ANKMY2 ANKRA2 ANKRD10 ANKRD11 ANKRD12 ANKRD13B ANKRD13C ANKRD13D ANKRD16 ANKRD2 ANKRD23 ANKRD24 ANKRD26 ANKRD27 ANKRD28 ANKRD29 ANKRD33B ANKRD34A ANKRD34B ANKRD35 ANKRD37 ANKRD39
ANKRD40 ANKRD42 ANKRD44 ANKRD45 ANKRD46 ANKRD50 ANKRD52 ANKRD53 ANKRD54 ANKRD55 ANKRD6 ANKRD60 ANKRD63 ANKRD9 ANKS1A ANKS1B ANKS3 ANKS4B ANKS6 ANKZF1 ANLN ANO10 ANO2 ANO8 ANO9
ANP32B ANP32E ANTXR2 ANXA1 ANXA11 ANXA2 ANXA4 ANXA5 ANXA6 ANXA7 ANXA8 AOC3 AP1AR AP1B1 AP1G1 AP1G2 AP1M1 AP1S1 AP1S3 AP2A1 AP2A2 AP2B1 AP2M1 AP2S1 AP3B1
AP3B2 AP3D1 AP3S1 AP3S2 AP4B1 AP4E1 AP4M1 AP4S1 AP5B1 AP5M1 AP5S1 AP5Z1 APAF1 APBA1 APBA3 APBB1IP APBB2 APBB3 APC APC2 APCDD1 APEH APEX1 APH1A APIP
APLF APLN APLNR APLP1 APOA2 APOBEC3B APOBR APOC1 APOC2 APOC3 APOD APOE APOF APOL6 APOLD1 APOM APOO APOOL APPBP2 APPL2 APRT APTX AQP1 AQP11 AQP3
AQP7 AQP8 AQR AR ARAF ARAP1 ARC ARCN1 AREL1 ARF1 ARF3 ARF4 ARF5 ARF6 ARFGAP1 ARFGAP2 ARFGAP3 ARFGEF1 ARFGEF2 ARFGEF3 ARFIP1 ARFIP2 ARFRP1 ARG1 ARG2
ARGLU1 ARHGAP1 ARHGAP10 ARHGAP12 ARHGAP17 ARHGAP18 ARHGAP19 ARHGAP20 ARHGAP21 ARHGAP23 ARHGAP24 ARHGAP25 ARHGAP26 ARHGAP27 ARHGAP28 ARHGAP29 ARHGAP32 ARHGAP35 ARHGAP39 ARHGAP4 ARHGAP40 ARHGAP42 ARHGAP44 ARHGAP6 ARHGAP8
ARHGDIA ARHGDIB ARHGDIG ARHGEF10 ARHGEF11 ARHGEF15 ARHGEF16 ARHGEF17 ARHGEF18 ARHGEF19 ARHGEF2 ARHGEF25 ARHGEF26 ARHGEF28 ARHGEF3 ARHGEF37 ARHGEF4 ARHGEF40 ARHGEF5 ARHGEF6 ARHGEF9 ARID1A ARID1B ARID2 ARID3A
ARID3B ARID4A ARID4B ARID5A ARIH2 ARK2N ARL1 ARL10 ARL14EP ARL14EPL ARL16 ARL2 ARL2BP ARL3 ARL4C ARL4D ARL5A ARL5B ARL5C ARL6IP1 ARL6IP4 ARL6IP5 ARL6IP6 ARL8A ARL8B
ARMC10 ARMC2 ARMC3 ARMC5 ARMC6 ARMC7 ARMC8 ARMC9 ARMCX2 ARMH1 ARMH3 ARMH4 ARNT ARPC1A ARPC1B ARPC2 ARPC3 ARPC4 ARPC5L ARPP19 ARRB2 ARRDC1 ARRDC2 ARRDC4 ARRDC5
ARSA ARSB ARSI ARSJ ARSK ART1 ART3 ART5 ARTN ARV1 ARVCF AS3MT ASAH2 ASAP1 ASAP3 ASB1 ASB10 ASB13 ASB15 ASB16 ASB3 ASB4 ASB6 ASCC1 ASCC2
ASCL1 ASCL2 ASCL3 ASCL4 ASCL5 ASF1A ASF1B ASGR2 ASH1L ASIC3 ASNS ASPDH ASPG ASPH ASPHD1 ASPM ASPRV1 ASPSCR1 ASRGL1 ASS1 ASTE1 ASTL ASTN2 ASXL2 ATAD1
ATAD2B ATAD3A ATAD5 ATAT1 ATE1 ATF1 ATF2 ATF4 ATF5 ATF6B ATF7 ATG10 ATG101 ATG12 ATG13 ATG14 ATG16L1 ATG16L2 ATG2A ATG2B ATG3 ATG4B ATG4C ATG4D ATG5
ATG9A ATG9B ATIC ATL1 ATL3 ATM ATMIN ATN1 ATOH1 ATOH8 ATOX1 ATP10D ATP11A ATP11C ATP13A1 ATP13A2 ATP13A3 ATP1A1 ATP1A2 ATP1A3 ATP1B1 ATP1B2 ATP1B3 ATP2A2 ATP2A3
ATP2B1 ATP2B4 ATP2C1 ATP4B ATP5F1A ATP5F1C ATP5F1D ATP5F1E ATP5IF1 ATP5MC1 ATP5MC2 ATP5MC3 ATP5ME ATP5MF ATP5MG ATP5MJ ATP5PB ATP5PD ATP5PF ATP5PO ATP6AP2 ATP6V0A1 ATP6V0A2 ATP6V0B ATP6V0C
ATP6V0D1 ATP6V0E1 ATP6V1A ATP6V1B2 ATP6V1C1 ATP6V1D ATP6V1E1 ATP6V1E2 ATP6V1F ATP6V1G1 ATP6V1G2 ATP6V1H ATP7A ATP8A2 ATP8B1 ATP8B2 ATP8B3 ATP9A ATP9B ATPAF1 ATPAF2 ATRAID ATRIP ATRN ATRNL1
ATXN10 ATXN1L ATXN2 ATXN2L ATXN3 ATXN7 ATXN7L1 ATXN7L2 ATXN7L3 ATXN7L3B AUH AUP1 AURKA AURKAIP1 AURKB AUTS2 AVEN AVL9 AVPI1 AVPR1A AXIN1 AXL AZI2 AZIN2 B2M
B3GALNT1 B3GALNT2 B3GALT4 B3GALT6 B3GAT2 B3GAT3 B3GLCT B3GNT1 B3GNT2 B3GNT3 B3GNT4 B3GNT5 B3GNT7 B3GNT8 B3GNT9 B4GALNT1 B4GALNT2 B4GALNT3 B4GALNT4 B4GALT1 B4GALT2 B4GALT3 B4GALT4 B4GALT5 B4GALT6
B4GALT7 B9D1 B9D2 BAALC BABAM1 BABAM2 BACC1 BACE2 BACH1 BAD BAG1 BAG2 BAG4 BAG5 BAG6 BAHCC1 BAHD1 BAIAP2 BAIAP2L1 BAIAP3 BAK1 BAMBI BANF1 BANP BAP1
BARHL1 BARHL2 BARX2 BASP1 BATF2 BAX BAZ1A BAZ2A BAZ2B BBIP1 BBLN BBOF1 BBS1 BBS12 BBS5 BBS7 BBS9 BCAM BCAN BCAP29 BCAP31 BCAR1 BCAS2 BCAT1 BCAT2
BCCIP BCDIN3D BCKDHA BCKDK BCL10 BCL11A BCL2 BCL2L1 BCL2L10 BCL2L11 BCL2L12 BCL2L13 BCL2L2 BCL3 BCL7B BCL7C BCL9 BCL9L BCLAF1 BCORL1 BCR BCS1L BDKRB2 BDNF BDP1
BECN1 BEGAIN BEND4 BEND5 BEND6 BEND7 BET1 BFAR BFSP1 BGN BHLHA15 BHLHE22 BHLHE41 BICD1 BICD2 BICDL1 BICDL2 BID BIK BIN1 BIN2 BIN3 BIRC2 BIRC3 BIRC5
BIVM BKGD BLCAP BLM BLMH BLNK BLOC1S1 BLOC1S2 BLOC1S3 BLOC1S4 BLOC1S5 BLOC1S6 BLVRA BLVRB BLZF1 BMAL1 BMAL2 BMERB1 BMF BMI1 BMP15 BMP2 BMP2K BMP4 BMP6
BMP8A BMP8B BMPER BMPR1A BNC1 BNIP1 BNIP3 BNIP3L BNIP5 BOC BOD1 BOD1L1 BOK BOLA1 BOLA2 BOLA3 BOLL BOP1 BORA BORCS6 BORCS7 BPGM BPHL BPNT1 BPTF
BRAF BRAP BRAT1 BRD1 BRD2 BRD4 BRD7 BRD8 BRD9 BRF1 BRF2 BRI3BP BRICD5 BRINP1 BRINP2 BRIP1 BRK1 BRME1 BRMS1 BRPF1 BRPF3 BRWD1 BSCL2 BSDC1 BSN
BSPRY BST1 BST2 BTAF1 BTBD1 BTBD19 BTBD2 BTBD6 BTBD7 BTBD8 BTBD9 BTC BTD BTF3 BTF3L4 BTG1 BTG3 BTLA BTN1A1 BTN2A2 BTNL2 BTNL9 BTRC BUB1B BUD13
BUD31 BYSL BZW1 BZW2 C10orf105 C10orf62 C10orf71 C10orf88 C11orf24 C11orf52 C11orf58 C11orf65 C11orf68 C11orf71 C11orf86 C11orf91 C11orf96 C12orf42 C12orf56 C12orf57 C12orf60 C12orf71 C14orf119 C14orf180 C14orf93
C15orf40 C15orf61 C15orf62 C16orf86 C16orf90 C17orf100 C17orf107 C17orf58 C17orf67 C17orf75 C18ORF21 C18orf54 C19orf12 C19orf25 C19orf44 C19orf47 C19orf53 C19orf67 C19orf81 C1D C1GALT1C1 C1orf115 C1orf116 C1orf159 C1orf174
C1orf198 C1orf21 C1orf216 C1orf35 C1orf50 C1orf52 C1orf54 C1orf74 C1QBP C1QL1 C1QL3 C1QTNF2 C1QTNF3 C1QTNF4 C1QTNF5 C1QTNF6 C1RL C20orf173 C20orf96 C2CD2L C2CD3 C2CD4A C2CD4B C2CD4C C2orf42
C2orf68 C2orf72 C2orf76 C2orf81 C3 C3orf18 C3orf38 C3orf52 C3orf70 C3orf80 C4orf17 C4orf33 C4orf36 C5AR2 C5orf15 C5orf22 C5orf24 C5orf34 C5orf47 C5orf52 C5orf63 C6orf118 C6orf120 C6orf136 C6orf141
C6orf47 C6orf62 C6orf89 C7orf25 C7orf57 C8G C8orf33 C8orf34 C8orf48 C8orf58 C8orf74 C8orf76 C8orf82 C9orf152 C9orf40 C9orf43 C9orf50 C9orf72 C9orf78 CA11 CA12 CA13 CA14 CA2 CA3
CA4 CA5B CA7 CA8 CA9 CAAP1 CAB39L CABCOCO1 CABIN1 CABLES1 CABLES2 CABP1 CABP4 CABP7 CACFD1 CACHD1 CACNA1B CACNA1E CACNA1G CACNA1S CACNA2D1 CACNA2D2 CACNB1 CACNB2 CACNB4
CACNG4 CACNG5 CACTIN CACYBP CAD CADM1 CADM2 CADM4 CADPS CADPS2 CAGE1 CALB1 CALCA CALCB CALCOCO1 CALCR CALD1 CALHM2 CALM1 CALM2 CALM3 CALML3 CALML4 CALR CALR3
CALU CAMK1 CAMK1D CAMK2B CAMK2D CAMK2G CAMK2N1 CAMK2N2 CAMKK2 CAMKMT CAMKV CAMLG CAMSAP1 CAMTA1 CAMTA2 CAND1 CAND2 CANT1 CANX CAP1 CAPG CAPN1 CAPN10 CAPN12 CAPN2
CAPN3 CAPN5 CAPN7 CAPN8 CAPN9 CAPNS1 CAPZA1 CAPZA2 CAPZB CARD10 CARD19 CARD6 CARD9 CARM1 CARNMT1 CARNS1 CARS1 CARS2 CARTPT CASC3 CASD1 CASKIN1 CASKIN2 CASP2 CASP3
CASP6 CASP7 CASP8 CASP8AP2 CASP9 CASQ1 CASQ2 CAST CATSPER2 CATSPERD CAV2 CBARP CBFA2T2 CBFA2T3 CBFB CBL CBLB CBLL1 CBLN1 CBLN3 CBR1 CBR3 CBR4 CBS CBX1
CBX2 CBX3 CBX4 CBX5 CBX6 CBX7 CBX8 CBY1 CC2D1A CC2D1B CC2D2A CCAR1 CCAR2 CCBE1 CCDC102A CCDC106 CCDC107 CCDC117 CCDC12 CCDC120 CCDC122 CCDC126 CCDC127 CCDC13 CCDC134
CCDC137 CCDC138 CCDC14 CCDC141 CCDC142 CCDC148 CCDC15 CCDC150 CCDC157 CCDC158 CCDC159 CCDC160 CCDC166 CCDC167 CCDC17 CCDC174 CCDC177 CCDC18 CCDC180 CCDC190 CCDC22 CCDC24 CCDC25 CCDC28B CCDC3
CCDC30 CCDC32 CCDC34 CCDC38 CCDC39 CCDC40 CCDC43 CCDC47 CCDC50 CCDC51 CCDC57 CCDC59 CCDC6 CCDC60 CCDC61 CCDC62 CCDC63 CCDC66 CCDC68 CCDC69 CCDC71 CCDC74A CCDC77 CCDC78 CCDC8
CCDC80 CCDC81 CCDC85B CCDC85C CCDC86 CCDC87 CCDC88A CCDC88B CCDC89 CCDC91 CCDC92 CCDC93 CCDC97 CCDC9B CCER1 CCHCR1 CCK CCKBR CCL11 CCL2 CCL25 CCL4 CCL7 CCM2 CCM2L
CCNA1 CCNA2 CCNB2 CCNC CCND1 CCND2 CCND3 CCNDBP1 CCNG1 CCNH CCNI CCNJ CCNJL CCNK CCNL1 CCNL2 CCNO CCNT1 CCNT2 CCNY CCNYL1 CCP110 CCPG1 CCR1 CCR10
CCR5 CCRL2 CCS CCSER2 CCT2 CCT3 CCT4 CCT5 CCT6A CCT6B CCT7 CCT8 CCZ1 CD101 CD109 CD14 CD151 CD180 CD1D CD248 CD27 CD274 CD276 CD28 CD2AP
CD2BP2 CD302 CD320 CD34 CD36 CD37 CD38 CD3D CD40 CD44 CD46 CD55 CD63 CD68 CD72 CD79B CD81 CD82 CD83 CD9 CD93 CD99L2 CDA CDADC1 CDAN1
CDC123 CDC14B CDC16 CDC20 CDC23 CDC25A CDC25B CDC25C CDC26 CDC27 CDC34 CDC37L1 CDC40 CDC42 CDC42BPA CDC42BPB CDC42BPG CDC42EP2 CDC42EP3 CDC42EP4 CDC42EP5 CDC42SE1 CDC45 CDC5L CDC7
CDCA3 CDCA4 CDCA5 CDCA7 CDCA8 CDCP2 CDH1 CDH11 CDH13 CDH17 CDH20 CDH22 CDH26 CDH3 CDH5 CDH6 CDHR1 CDHR2 CDIN1 CDIPT CDK1 CDK10 CDK12 CDK14 CDK16
CDK17 CDK18 CDK19 CDK2 CDK20 CDK2AP2 CDK4 CDK5 CDK5R1 CDK5RAP1 CDK5RAP2 CDK5RAP3 CDK7 CDK8 CDK9 CDKAL1 CDKL1 CDKL2 CDKL3 CDKN1B CDKN2A CDKN2AIP CDKN3 CDNF CDPF1
CDR2 CDR2L CDS2 CDSN CDT1 CDV3 CDYL2 CEACAM1 CEACAM16 CEBPA CEBPB CEBPD CEBPG CEBPZ CECR2 CELA1 CELF4 CELF6 CELSR1 CELSR2 CENATAC CEND1 CENPA CENPK CENPL
CENPM CENPN CENPO CENPS CENPT CENPV CENPW CEP104 CEP112 CEP120 CEP126 CEP128 CEP131 CEP152 CEP170 CEP170B CEP19 CEP250 CEP295 CEP350 CEP41 CEP44 CEP57L1 CEP63 CEP70
CEP78 CEP83 CEP89 CEP95 CEPT1 CER1 CERK CERKL CERS1 CERS2 CERS4 CERS6 CERT1 CES1 CETN2 CFAP100 CFAP119 CFAP157 CFAP161 CFAP184 CFAP20 CFAP206 CFAP20DC CFAP263 CFAP276
CFAP300 CFAP36 CFAP410 CFAP418 CFAP43 CFAP44 CFAP45 CFAP52 CFAP53 CFAP57 CFAP68 CFAP69 CFAP70 CFAP77 CFAP96 CFAP97D1 CFB CFD CFDP1 CFL1 CFLAR CGGBP1 CGN CGREF1 CGRRF1
CH25H CHAC1 CHAD CHAMP1 CHCHD1 CHCHD10 CHCHD2 CHCHD3 CHCHD4 CHCHD5 CHD1 CHD1L CHD2 CHD3 CHD5 CHD6 CHD9 CHDH CHEK1 CHEK2 CHERP CHGB CHI3L1 CHIC2 CHID1
CHKA CHKB CHLSN CHMP1A CHMP1B CHMP2A CHMP2B CHMP3 CHMP4C CHMP5 CHMP6 CHMP7 CHN1 CHN2 CHODL CHORDC1 CHP1 CHP2 CHPF CHPF2 CHPT1 CHRAC1 CHRD CHRM1 CHRM2
CHRM4 CHRNA1 CHRNA2 CHRNA3 CHRNA4 CHRNA5 CHRNB1 CHRNB4 CHRNG CHST1 CHST11 CHST12 CHST14 CHST15 CHST2 CHST7 CHST8 CHSY1 CHSY3 CHTF18 CHTF8 CHTOP CHUK CHURC1 CIAO1
CIAPIN1 CIART CIB1 CIB2 CIC CIDEA CIDEC CILP2 CIMAP2 CIMIP5 CIMIP6 CINP CIPC CIRBP CIROZ CIRSR CISD1 CISD2 CISD3 CISH CIT CITED2 CITED4 CIZ1 CKAP2
CKAP4 CKB CKMT2 CKS2 CLASP1 CLASRP CLBA1 CLCA2 CLCC1 CLCF1 CLCN2 CLCN6 CLCN7 CLDN11 CLDN12 CLDN15 CLDN19 CLDN23 CLDN3 CLDN7 CLDND2 CLEC10A CLEC11A CLEC14A CLEC16A
CLEC1A CLEC2D CLEC3B CLEC9A CLHC1 CLIC1 CLIC3 CLIC4 CLIC5 CLIC6 CLINT1 CLIP1 CLIP2 CLK2 CLK3 CLK4 CLMB CLMN CLN3 CLN5 CLN6 CLN8 CLNS1A CLOCK CLP1
CLPB CLPP CLPTM1 CLPTM1L CLPX CLRN1 CLSTN1 CLTA CLTB CLTC CLU CLUH CLYBL CMAHP CMAS CMBL CMC1 CMC2 CMKLR1 CMPK1 CMPK2 CMTM3 CMTM4 CMTM6 CMTM7
CMTM8 CMTR1 CMTR2 CMYA5 CNBD2 CNBP CNDP2 CNEP1R1 CNFN CNIH1 CNIH2 CNIH3 CNKSR1 CNKSR3 CNN2 CNN3 CNNM2 CNNM3 CNOT1 CNOT10 CNOT11 CNOT2 CNOT3 CNOT4 CNOT6
CNOT8 CNP CNPPD1 CNPY2 CNPY3 CNR2 CNRIP1 CNST CNTD1 CNTLN CNTNAP1 CNTROB COA3 COA4 COA5 COA6 COA8 COASY COBL COBLL1 COCH COG1 COG2 COG3 COG4
COG7 COG8 COIL COL10A1 COL11A1 COL11A2 COL12A1 COL14A1 COL15A1 COL16A1 COL18A1 COL19A1 COL1A1 COL1A2 COL20A1 COL22A1 COL23A1 COL24A1 COL25A1 COL27A1 COL2A1 COL4A3 COL4A4 COL5A1 COL5A3
COL6A1 COL6A2 COL7A1 COL8A1 COL8A2 COLGALT1 COLGALT2 COLQ COMMD1 COMMD10 COMMD3 COMMD4 COMMD5 COMMD6 COMMD7 COMMD8 COMMD9 COMP COMT COMTD1 COPA COPB1 COPB2 COPE COPG1
COPG2 COPRS COPS2 COPS3 COPS4 COPS5 COPS6 COPS7A COPS7B COPS8 COPZ1 COQ10A COQ10B COQ2 COQ3 COQ6 COQ7 COQ8A COQ8B COQ9 CORIN CORO1A CORO1B CORO1C CORO2A
CORO6 CORO7 COTL1 COX10 COX14 COX17 COX18 COX19 COX4I1 COX4I2 COX5A COX6A1 COX6B1 COX6B2 COX7A1 COX7A2L COX7B COX7C COX8BP CPEB1 CPEB3 CPEB4 CPLANE1 CPLX1 CPM
CPN2 CPNE3 CPNE7 CPNE8 CPNE9 CPOX CPPED1 CPSF1 CPSF2 CPSF3 CPSF4 CPSF4L CPSF6 CPSF7 CPT1A CPT1B CPT1C CPT2 CPTP CPXM1 CPXM2 CR1L CR2 CRABP1 CRABP2
CRACR2B CRADD CRAMP1 CRAT CRB3 CRBN CRCP CREB1 CREB3 CREB3L1 CREB3L3 CREB3L4 CREB5 CREBBP CREBL2 CREBRF CREBZF CREG1 CREG2 CRELD1 CRELD2 CRHBP CRHR2 CRIM1 CRIP1
CRIP2 CRIP3 CRIPT CRISPLD1 CRK CRKL CRYBG1 CYBC1 CZIB DCPH1 DEPP1 DGLUCY DMAC2 DMAC2L DNAAF19 DRC2 ECRG4 EMSY EPOP ERG28 FAAP100 FAAP20 FAAP24 FAM174C FAM241A
FERRY3 FNDC10 FNDC11 FSAF1 GET3 GOLM2 GON7 GPAT3 GPAT4 GRK3 HDIP1 HIKESHI HOATZ HPF1 IFT38 IL40 ILRUN INAVA INSYN1 INTS11 INTS15 JAML KASH5 KICS2 KNL1
KYAT1 KYAT3 LIAT1 LMTK1 LRMDA LTAP1 MACIR MAIP1 MAPDA MCUB METTL26 MICOS13 MISO1 MIX23 MOSMO MPIG6B MRNIP MTNAP1 MTRES1 MTRFR MYG1 NAXD NAXE NDUFAF8 NKAPD1
NOCT NOPCHAP1 ODAD3 ODR4 PAXX PGCKA1 PGGHG PHAF1 PIERCE1 POLR1G POU2AF3 PRMT2IP QNG1 QTGAL RAB5IF RBIS REX1BD RIMOC1 RIOX1 RLIG1 RMC1 RTRAF RUSF1 SAMTOR SELENOH
SGF29 SHFL SHLD1 SLF1 SPACA9 SPINDOC SPMIP5 SPOUT1 SPRING1 SRARP STUM SVBP TEDC1 TEDC2 TEKTIP1 TEKTL1 TERB1 TIMM29 TLE5 TMEM121B TMEM250 TMEM266 TMEM268 TMEM273 TOP6BL
TRAPPC14 TRIR TWNK UQCC4 UQCC6 UTP4 VMA22 VPS35L VSIR WDCP XTBD1 YJU2 YJU2B ZFTA ZSWIM9
